Curated Gene Ontology annotations of one organism
Evidence codes: ISS sequence or structural similarity

5'-3' RNA polymerase activity (molecular function, GO:0034062)
- RPA2 (DNA-directed RNA polymerase I subunit RPA2): enables, ISS

GTPase activity (molecular function, GO:0003924)
- Q08114 (Tubulin alpha chain): enables, ISS

nucleus (cellular component, GO:0005634)
- RPB1 (DNA-directed RNA polymerase II subunit RPB1): located in, ISS

Organism: Euplotes octocarinatus
